Gene set: Kidney-L2-Connecting Tubule
Species: Homo sapiens
Database: Enrichr library Azimuth 2023
Set type: marker genes of a cell type
Resource: https://azimuth.hubmapconsortium.org/

Genes (9):
- PIK3C2G (phosphatidylinositol-4-phosphate 3-kinase catalytic subunit type 2 gamma)
- TOX3 (TOX high mobility group box family member 3)
- SLC14A2 (solute carrier family 14 member 2)
- DCDC2 (doublecortin domain containing 2)
- TEX41 (testis expressed 41)
- SCN2A (sodium voltage-gated channel alpha subunit 2)
- COBLL1 (cordon-bleu WH2 repeat protein like 1)
- CADPS2 (calcium dependent secretion activator 2)
- PDE4D (phosphodiesterase 4D)
